MAFK (MAF bZIP transcription factor K)
Homo sapiens, ChEA3, ARCHS4 co-expression library

Content: the 300 genes whose expression follows the factor's most closely across public RNA-seq samples

Co-expressed genes (300):
INTS1, INF2, ERF, DVL1, PLEC, TNRC18, ARFGAP1, SBNO2, SCRIB, TMEM259, SLC4A2, PIEZO1, BCL9L, SCAF1, CIC, INPPL1, NIBAN2, PPP1R12C, CLUH, CAPN15, PCNX3, PLXNB2, NCOR2, ZNF598, CENPB,
ZNF865, ANAPC2, ACTN4, OGFR, U2AF2, SDF4, TAOK2, CEP170B, REXO1, MOGS, FBRS, IRAK1, LAMA5, MGAT4B, RPS6KA4, SBF1, CNOT12, PPP6R1, PKD1P1, RAB35, UPF1, MYO1C, MINK1, EHBP1L1, ESRRA,
PLEKHM2, LENG8, AGRN, KIFC3, CEBPB, ATXN7L3, KIF1C, ZMIZ2, SNRNP70, ARHGDIA, PRKCSH, FLII, NACC1, SLC2A4RG, KLF16, PPP1R9B, ZNF787, TFE3, MYH9, CLCN7, TRAF7, FLNA, NELFB, AKT1S1, FURIN,
ZDHHC8, LAMP1, FOSL2, NUCB1, SYMPK, ZBTB7B, PNPLA6, GNB2, AKT1, DNM2, LRFN4, ULK1, CHPF2, KDM5C, SUPT6H, GRINA, NEURL4, CHMP4B, PITPNM1, LASP1, SART1, ADAM15, G6PD, BCAR1, SMG5,
MICALL2, PRR12, CPSF1, SLC12A4, ACADVL, CDC42EP1, SH3GLB2, ANKRD52, CD151, DAPK3, BAG6, MAPKAPK2, SLC16A3, PTPN23, KMT2B, SLC12A7, SACK1H, PGAP6, GALNT2, FBRSL1, CAPNS1, ERGIC1, SEC16A, MLLT6, TOR4A,
EPS8L2, GIPC1, CLPTM1L, NFKB2, ARHGEF2, MAPK8IP3, PRRC2A, EIF4G1, CLASRP, LRP5, ZC3H7B, SLC38A10, LRP10, NFE2L1, CSNK1D, MAP3K11, MAP7D1, SREBF1, MEF2D, UBALD1, SH3BP5L, OPLAH, PKN1, CUEDC1, IRF2BP1,
MPRIP, YKT6, LMF2, DUS1L, ATN1, GANAB, FBXL19, CSNK1G2, MROH1, MLLT1, NDOR1, GAK, HNRNPL, TBC1D9B, NOP9, CDC42BPB, HDAC7, EML3, CANT1, LZTS2, LTBP3, ZDHHC5, PHRF1, HSF1, SEPTIN9,
MAFG, SYDE1, KIFC2, ABCD1, PIM3, ITPR3, SLC52A2, PTPA, MIB2, ZSWIM8, BOP1, NPLOC4, RAB5C, RRBP1, MROH6, BTBD2, SEMA3B, RAPGEF1, RAI1, EIF3B, TLE5, SKI, PRKACA, SZRD1, STRN4,
TRIM25, TELO2, PIP5K1C, WDR81, BLTP2, HDGF, PPP1R16A, EPHA2, CLPTM1, NHERF2, P4HB, TRIP10, TMEM184B, ABCC1, MYO9B, TNK2, SRC, DNAJC5, ENGASE, POLRMT, RXRA, EPN1, GAA, TRIM8, ATXN2L,
MED15, MYO1E, PKM, TAF1C, LRRC59, MAP2K2, ZNF512B, TKT, GCN1, PRPF19, ANXA11, PVR, SSH3, RANGAP1, APH1A, ABHD17A, ARHGAP23, FLNB, XAB2, NHSL3, TLN1, RPTOR, REPIN1, OGDH, PLCB3,
MARK2, FAM120A, HNRNPUL1, TPCN1, SF1, DCAF15, TRIM28, PNPLA2, VARS1, ARHGEF18, BCL3, FSTL3, GPC1, ACAP3, SMTN, GIGYF1, NFIC, INO80E, RAB1B, CHD3, TMEM184A, RHOB, PXN, ISY1-RAB43, ACIN1,
TSPAN4, CORO1B, DAZAP1, LAMB2, TNS2, DNAJB2, LONP1, SH3GL1, ATAD3A, MYBBP1A, FBXW5, STAT6, BMP1, ZNF316, DHX37, SLC39A7, DGKZ, PES1, SCYL1, SRRM2, NCLN, TMEM63B, RAVER1, PLXND1, PSMD3
